Phenotype: abnormal vertebral transverse process morphology
Species: Mus musculus
Database: Mouse Genome Informatics, Mammalian Phenotype annotations of single-gene genotypes
Description: any structural anomaly of the bony protrusions on either side of the arch of a vertebrae at the point where the lamina joins the pedicle, between the superior and inferior articular processes; muscles and ligaments attach to these processes
Identifier: MP:0004600
Parent terms: is a abnormal vertebral arch morphology
Child terms with annotated genes: absent vertebral transverse processes (2)

Genes whose perturbation gives this phenotype (13):
- Mecom (MDS1 and EVI1 complex locus): Mecom<tm1Aspe>/Mecom<tm1Aspe> PMID:24316420
- Hoxd10 (homeobox D10): Hoxd10<tm1Mrc>/Hoxd10<+> PMID:9409668
- Rps7 (ribosomal protein S7): Rps7<Zma>/Rps7<+> PMID:23382688
- Foxc1 (forkhead box C1): Foxc1<ch>/Foxc1<ch>
- Tbx6 (T-box 6): Tbx6<rv>/Tbx6<rv> PMID:4073528
- Rpl38 (ribosomal protein L38): Rpl38<Rbt>/Rpl38<+> PMID:8995757
- Wbp11 (WW domain binding protein 11): Wbp11<em1Gcha>/Wbp11<+> PMID:33276377
- Hvf: Hvf/Hvf<+> PMID:30283900
- Stard5 (StAR related lipid transfer domain containing 5): Stard5<tm1a(KOMP)Wtsi>/Stard5<tm1a(KOMP)Wtsi> PMID:24652767
- kkt (kyphoscoliosis kinked tail): kkt/kkt PMID:10656775
- Spry2 (sprouty RTK signaling antagonist 2): Spry2<tm1.1Mrt>/Spry2<tm1.1Mrt> PMID:34423857
- Mesp2 (mesoderm posterior 2): Mesp2<tm4Ysa>/Mesp2<tm4Ysa> PMID:10932180
- Cilk1 (ciliogenesis associated kinase 1): Cilk1<tm1.1Zfu>/Cilk1<tm1.1Zfu> PMID:29098359

Further genes annotated to more specific terms (2):
- Uncx (UNC homeobox)
- Pax1 (paired box 1)
